Organism: Homo sapiens
Source: Harmonizome dataset HPO Gene-Disease Associations
Set type: phenotype
Association: gene-phenotype associations by mapping disease genes to disease phenotypes
Measurement: association by data aggregation

Genes (37):
GBA2 AMH DNAAF3 SNRPN CFTR DNAAF1 FOXL2 CTNS PGR AURKC NDN HSD17B3 CCDC40 LHB AMHR2 NANOS1 DNAI2 GOPC DNAI1 SPATA16 DNAAF4 CCNO CATSPER1 NR3C1 H6PD
PRLR DNAAF5 SEPTIN12 PTPN11 RSPH1 KLHL10 ZP1 ZMYND10 AR RNF216 CFAP298 CCDC39

Gene list: infertility
Inability to reproduce after a specified period of unprotected intercourse. Reproductive sterility is permanent infertility. (Experimental Factor Ontology, EFO_0000545)
Link: http://compbio.charite.de/hpoweb/showterm?id=HP:0000789
